# Central heterochromia

Organism: Homo sapiens
Source: Human Phenotype Ontology gene annotations

The presence of distinct colors in the central (pupillary) zone of the iris than in the mid-peripheral (ciliary) zone.

Genes with this phenotype in their diseases (5):
- CHN1 (chimerin 1): Duane retraction syndrome (ORPHA:233, occasional)
- MAFB (MAF bZIP transcription factor B): Duane retraction syndrome (ORPHA:233, occasional)
- PNPLA6 (patatin like domain 6, lysophospholipase): Oliver-McFarlane syndrome (OMIM:275400)
- SALL4 (spalt like transcription factor 4): Duane retraction syndrome (ORPHA:233, occasional)
- AKT1 (AKT serine/threonine kinase 1): Proteus syndrome (ORPHA:744, occasional)

Identifier: HP:0007818
Synonyms: Ring iris heterochromia
Parent terms: is a Heterochromia iridis
